Organism: Homo sapiens
Source: DISEASES (Jensen lab), experiments channel; confidence from 1 to 5

Genes annotated directly: confidence 1, TIGA (4):
EXOC2 GLRX5 IRF4 SYNE3

Term: lymphoplasmacytic lymphoma
A B-cell lymphoma characterized by the accumulation of monoclonal cells in the bone marrow and peripheral lymphoid tissues, and associated with the production of serum immunoglobulin M (IgM) monoclonal protein.
Identifier: DOID:0060901
Synonyms: familial Waldenstrom's macroglobulinaemia; familial Waldenstrom macroglobulinaemia; familial Waldenstrom macroglobulinemia; familial Waldenstroms macroglobulinaemia; immunocytoma; lymphoplasmacytic lymphoma with IgM gammopathy
Parent terms: is a lymphoproliferative syndrome; is a vascular hemostatic disease; is a plasma cell neoplasm; is a B-cell lymphoma; is a Paraproteinemias; is a macroglobulinemia
